# UNII-BGU9MZ2G30

Organism: Homo sapiens
Source: DSigDB
Evidence: PubChem bioassay activity

Targets (2):
- CYP2C19 (cytochrome P450 family 2 subfamily C member 19): Potency 10.0 uM
- CYP2D6 (cytochrome P450 family 2 subfamily D member 6 (gene/pseudogene)): Potency 0.0063 uM
